MP_SMALL_UTERUS
Mus musculus, MSigDB 2026.2.Mm, Mammalian Phenotype Ontology

reduced size of the female muscular organ of gestation

Exact source: MP:0002637

Members (87):
Crtc1, Ikzf4, Hsd17b4, Kiss1r, Gnrhr, Fshb, Whrn, Cenpb, Adnp2, Ggh, Ebf2, Sp4, Snd1, Tacr3, Nsmf, Zc3h12b, Lhx9, Fgf13, Ap3b1, Phrf1, Mink1, Cyp7b1, Kdm5b, Lhx3, Egr1,
Ube3a, Sgpl1, Ggt1, Trim25, Lbr, Rbms1, Esr1, G2e3, Nhlh2, Aqp4, Ube2j2, Postn, Ash1l, Rnf135, Notum, Pax8, Lmx1a, Pgbd1, Adamtsl3, Cftr, Gramd2a, Fancc, Fancl, Nr2c2, Phip,
Lepr, Sirt1, Wnt7a, Npr2, Kl, Nhsl2, Arid5b, Acvr2a, Mark2, Edn2, Gnrh1, Trp63, Vdr, Slc29a3, Wdr11, Fshr, Bmal1, Vgf, Brd9, Cep55, Hmga2, Cdk2, Lhcgr, Lhb, Cyp19a1,
Npc1, Trim13, Gata4, Cyp27b1, Timm13, Prokr2, E330023G01Rik, Cga, Cdkn1c, Apc, Sacs, Dop1a
